# Rdh11

Organism: Mus musculus
Source: miEAA, NPInter mature

microRNAs (7):
mmu-miR-1190 mmu-miR-1942 mmu-miR-199a-3p mmu-miR-199b-3p mmu-miR-299a-3p mmu-miR-509-3p mmu-miR-674-3p
